# CHiP POU5F1-18358816

Organism: Mus musculus
Source: Enrichr library ESCAPE
Set type: gene sets from embryonic stem cell studies: binding targets, perturbation responses, interactions and screen hits
Resource: http://www.maayanlab.net/ESCAPE/

Genes (753):
Stk40, Zmiz1, Cct7, Tenm4, Cimip3, Mphosph10, Nsg2, Adipor2, Rfx4, Rif1, Mis12, Per2, Slc7a3, Ubr7, Kcnb1, Pphln1, Bmp8a, Rps17, Entpd1, Zfp64, Gjb3, Ifitm1, Hspa1l, Dph1, Laptm5,
Ppp1r8, C79267, Trim34a, Tmem106b, Zfp36l1, Rbbp5, Dkk1, R3hdm1, Znrd2, AK122525, Zscan10, Lmbr1, Ppp1r15b, Atp10d, Tubb4b, G2e3, Zfhx3, Prpf38a, Kctd3, Usp48, Uimc1, H1f2, Epc2, Ndufa13, Chek1,
Aggf1, Mkrn3, Ints14, Ebf3, Maf, Mrps2, Itpka, Zfp42, Ankrd6, Lfng, Ptger2, Lmbrd2, Tfap2c, Tssk3, Il6st, C79407, Hspa1a, Msh6, Rmnd5b, Inava, Adpgk, Fbxl14, Fgfr2, Tmem50a, Stag1,
Trappc5, Hoxa10, Nvl, AW125753, Klf9, Slc4a1ap, Rundc3a, Sall1, Sypl2, Liph, Max, Ubb, Zfp646, Homer2, Vat1, Stmn2, Itgb3bp, Sf3a1, Eya1, Atxn7l1, Pitx3, Ren2, Tkfc, Sms, Mapk1ip1,
Oxct1, Ostf1, Fam89b, Ren1, Dync1i2, Grhl3, Mybl2, Ptger3, Gtf3c3, Rab29, Matcap1, Eef1b2, Rbks, Exosc6, Slc25a3, Slc6a12, Zfp819, Nufip2, Slc39a14, Grsf1, Zfp704, Wrap53, Zmat3, Gp5, Psph,
Best3, 2410137M14Rik, Crmp1, Cdx1, Tbc1d9, Msln, Sirpa, Tacc3, Nrsn1, Tcea3, Amotl2, Sox2, Ldlrad4, Hoxd11, Ccdc185, Set, LOC433801, Med11, Olfml2a, Ccr6, Sftpd, Orc1, Rhof, Rlim, Rpl5,
Ccdc141, Hdlbp, Cdca7, Slc25a40, Arsa, Adgra2, Ephx2, Rerg, Slc27a2, Zwint, Rfesd, 6330549D23Rik, Hoxb4, Pcdhgb7, AW146154, Derl2, Ehbp1l1, Zic5, Grik4, Pcdhgb2, Polr1has, Ankle2, Rai14, Rpl41, Rarb,
Ifitm2, Wnt8a, Atf7ip, A730036I17Rik, Gadd45g, Nudt5, Tmem168, Nif3l1, 4933430I17Rik, Kif15, Pakap, Cnn3, Dhx40, Alg8, Apoc1, Map3k7, Babam2, LOC554327, Bok, Edn2, Zfp146, Pmf1, B4galt3, BC024479, Ftsj1,
Drg2, Tmem144, Wdr75, Cbx1, Gmpr2, Zfp57, Wt1, Ephx4, Zfp408, Pdgfc, Ptpru, Slc25a22, Nup88, Agfg1, Kat7, Evx1, Surf6, Lefty1, BC049806, Cdkn2c, IL1F9, Adipor1, Fbf1, Uck2, Gbf1,
Sh3bp4, Atg14, Zmynd15, Eapp, Tbc1d13, Gabpa, Evc, Cwf19l2, Ankrd37, Cass4, Slc5a11, C130021I20Rik, Hnrnpu, Tgif1, Wdr47, Btn2a2, Sox17, Pip5k1b, Il10, Cox5b, Prkdc, Zfp428, Spic, Ikbkg, Dab1,
Gins3, Pcdhga4, Ermardl2, Foxred2, H2bc13, Cops4, Exoc3l, Cripto, Ogt, Cdk5rap1, Zmiz1os1, G6pdx, Atp5if1, MGC117846, Aurkb, Kng2, Shisa2, Gdf7, Castor2, Capn10, LOC380687, Gtf2f2, Eeig1, Cdx4, Nudt3,
Adat2, T, Txlng, Uqcc2, Cdca5, Cobl, Nkx2-2, Rnd2, Snx11, Ifitm3, Otop1, Tcf3, BC005624, Kyat1, Mcee, Slbp, B630019A10Rik, Pole3, BC050196, Hexb, Phactr1, Nck2, Rarg, Cipc, Dcaf10,
Ercc1, Osr2, Pitpnc1, Xrn2, Macroh2a2, Nanog, Camk1g, Gm5113, Gcat, Shox2, Hck, Pim1, Pcna, Pgghg, Kifc3, Phc1, 2210418O10Rik, Pcdhgb8, Epc1, Ap3b2, Sytl1, Rtn4rl1, Trib3, Vps72, Vamp1,
Atoh1, ADSS, Zfp668, Rpl36, Rpl7a, 40423, Dnajc27, Prmt8, Cfap95, Nefl, Nup50, Rbm14, Atg2a, MGC68323, D630039A03Rik, Pym1, Mcf2, Lrpap1, Dusp6, Cdt1, Cdkn2aip, Nras, Trim16, Pdgfa, Mos,
Pcdhga12, Zfp120, Map10, Nol3, Cct6a, Nedd8, Zfp655, Washc2, B9d1, Srrm4, Hnrnpa1, Tas1r1, Pef1, Rexo4, Mgat3, Akap19, Atp5pf, Cmtm1, 4930483J18Rik, Zc3h10, Fbxo27, Tmem70, Lrrc1, Polr3b, Ppil3,
Zcrb1, Mapk4, Cd1d1, Mgat4f, Zfp346, Tcf7, Tead1, Asxl1, Cenpo, Dnajc8, Cbx7, H2bc14, H2bc15, Slc18a3, Lrrc34, Cend1, Hook2, Zfp687, Mtfr1, Lefty2, Snap91, Tle4, Ticrr, H2bc26, Cenpp,
Sema6a, Tmem230, Tfap2a, Mthfd1, Ift20, Ptch1, BC043301, Ntn1, Pip5kl1, Cbx5, Dgka, Kctd9, Tnfaip1, Cldn4, Syngr4, St6gal1, Map7d3, Cchcr1, Cmklr2, Rhbdd2, Pptc7, Aasdhppt, Lrrn2, Pcdhga10, Scaf4,
Ndufs1, LENG4, Sdhb, A730055C05RIK, Hps3, Trmt11, Gpc3, Gid8, Rmp24, Wdr31, Mb, Sulf2, Myo1g, Hopx, Rnf227, Kansl2, Hs6st2, OTTMUSG00000010673, Ei24, Fundc1, BC048679, Chd9, Ahcyl2, BC107364, Atcay,
Nr6a1, Mt1, U2surp, Gpr139, Zkscan17, Psmb3, Grap2, MGC99845, Dbf4, Dppa3, Tmco1, 1110059G10Rik, Supt7l, Gosr1, BC016495, Sfrp1, 6430571L13Rik, Slc6a1, BC051628, Pgap6, Ric8b, Arhgap12, H2bc3, Poldip3, Spred1,
Hemk1, Mrps23, Zbtb40, Gpa33, Dpm2, Fryl, Pmpcb, Zfp24, Zfp219, Supt20, Zfp451, Cep95, Prag1, Fbxo15, Amh, Dapk1, Pex1, Atp5f1e, Bpgm, Reep3, Coprs, Camk2n1, H2ac22, AW822216, Dll1,
Phpt1, Pdpn, Rsrc1, Nfkbia, H3c11, Tmem143, Uchl3, Pcdhgb1, Prdx5, Dclre1c, BC038286, Gtf2b, Alkbh3, 6030445D17Rik, Plekhj1, Alyref2, E2f4, Micos13, H2ac25, Prdm8, Zc3h7a, Got1, Anxa7, Rest, Ppm1k,
Pou5f1, Cdca2, Cdc123, Klhl20, Casq2, Srms, Rpp14, Pcdhgb6, Sf3a2, Avpi1, Mga, Gsx1, Ugt1a5, Tmem131, Cox5a, Rpf2, Hoxb13, Tsen34, H4c12, Klf2, Nabp1, Zfp280b, 1700029M20Rik, Polr1h, Orc2,
BC020077, Nrarp, Hivep1, Ankrd10, Rpain, Stk16, Eif3a, BC056923, Msx2, Susd6, Vdac1, Jarid2, LOC14433, Zfyve16, Mia, Itpk1, Sil1, BB146404, Hdac2, Slit2, Nek2, Nfia, Mtss1, Wnt1, Acy1,
Rps12, Tmeff1, Lrrtm3, Tiprl, Cst3, LOC435970, Cpsf4l, Adgrv1, Tfcp2l1, Ror1, Tssk6, Ube2d3, Cnih4, Has2, Dennd2c, Thbs2, Meis1, Cyp26a1, Mcm4, A730049H05Rik, Dut, Nanp, Uhrf2, Tmem129, Pex3,
Chst5, Aldh1a2, Gapdh, Mettl6, Id2, Kbtbd3, Mecr, Trnt1, Pierce1, Txndc15, Etv4, Ctcf, Dlx5, Slc20a1, Pik3r2, Cdc20, Lysmd3, Apoe, Vegfc, Lrrc2, Myf5, Il17rd, Cdk5r2, 40431, Dusp12,
H2bc22, Rps21, Slc26a2, Dido1, Srrm2, Fam174a, Aldh7a1, Rab33a, Twnk, Zfp60, Kcnrg, Moap1, Mrpl1, Birc6, Rbm12b1, Kdm8, Nol9, Mrps31, Phyhip, Mrpl38, Mob4, Tut1, Bcl2a1d, Zscan26, Pex11b,
Anapc7, BC066135, Ncbp2, BC055324, Aox1, Fn1, H1f5, Pax1, Rbm48, Ildr1, Cd38, Prkce, Pcyt1a, Ppp2r5b, Trmt112, Slc19a3, Hnrnpdl, Cfc1, Kdm2b, AW551984, Taf15, Slc9a2, Fubp3, Dyrk3, Pipox,
Mrpl43, Arhgap1, Zic2, Sfrp2, Plscr1, Socs2, Pde6a, Zfp280c, Fmc1, Jam2, H2ax, Pomk, Hspa1b, Stc2, Adamts4, Rps20, Tmod3, Ppp1r16a, Capn2, Aifm1, Ppp1r11, Nefm, Ndufs2, Cox20, Spry2,
Pax6, Slc30a1, Mettl18, Slc46a3, Nol12, Pax9, Ddb1, Map2k3os, Gin1, Neurog1, Foxh1, Tcf19, Chrna4, Ndufb3, Nodal, Map2k3, Plekha7, Hoxb1, Zfp532, Kcnh3, Nucks1, Zfp13, Esrp1, Ndnf, Det1,
Lamc2, Ddx5, Gad2, Sox13, Vmn2r57, Tcl1, Etv5, Slc12a7, Notch1, Dst, Ptch2, Ccdc157, Enpp2, Acp6, Fam25a, Rab4b, Trp53bp1, Galr2, Evc2, Cnppd1, Rpl6, Sema6c, Zfr2, St3gal4, Nfe2l2,
Ptgfrn, Cryl1, Alad

Study: PMID:18358816
